Organism: Saccharomyces cerevisiae S288C
Source: Alliance of Genome Resources disease annotations
Evidence codes: IEA electronic annotation

Associated genes (1):
- SOD2 (superoxide dismutase SOD2): implicated via orthology, IEA based on SOD2 (Hsa)

Disease: reactive arthritis
An arthritis that is an autoimmune disease which develops due to an infection located elsewhere in the body.
Identifier: DOID:6196
Synonyms: Fiessinger Leroy Reiter syndrome; post-bacterial arthropathy; postdysenteric arthropathy; Post Infectious Arthritis; Postinfectious Arthritis; Reiter's Disease
Parent terms: is a autoimmune disease of musculoskeletal system; is a spondyloarthropathy; is a primary immunodeficiency disease; is a septic arthritis
